# GATA1 (GATA binding protein 1)

Organism: Homo sapiens
Source: ChEA3 tissue library, liver
Content: genes co-expressed with the factor in samples of this tissue

Co-expressed genes (300):
NFE2, MFSD2B, HBQ1, MPP1, OR2W3, GFI1B, DMTN, GMPR, C11orf21, HEMGN, XK, SNCA, BTK, TAL1, SLFN14, OSBP2, PIP5K1B, LYL1, TRIM58, TANGO2, MYL4, CDKN2D, MIGA2, NT5M, RHCE,
VCF1, C21orf58, MOB1B, SSX2IP, GYPE, RFESD, KIAA1586, EIF2AK1, TSPAN32, ICAM4, LANCL3, GAB3, EPB42, KLF1, HMGB1, ALAS2, EIF5AP2, KEL, TBPL1, PRKAR2B, CENPU, HBA1, ARMC8, HMGB2, HBA2,
EPOR, GYPC, RGS6, ADD2, CR1L, SMIM5, NCOA4, BNIP3L, ANKLE1, SPATA9, TENT5C, GYPA, FAM117A, PPOX, RP11-673C5.1, FECH, MTURN, PARPBP, ERMAP, DCLRE1A, SLC4A1, GYPB, PHOSPHO1, TREML2, STON2,
CTC-756D1.1, DCK, CD36, UROD, SCLT1, HBBP1, HBG2, GRAP2, IL40, ABCC4, MKRN1, UBAC1, CEP44, SH3TC2, SHISA7, NT5DC4, RUNDC3A, HMBS, SPMAP2L, FLACC1, AHSP, MARCHF2, FERMT3, GCSAML, HBB,
UIMC1, ODAD4, SLC8A3, NMNAT3, INKA1, HK1, P2RX1, PYCR2, CTCF, LRRCC1, MBNL1, DNAJC6, PDCD10, KRT1, BTNL10P, C9orf40, DNM3, AKAP19, YPEL4, RAB6B, EPB41, CPOX, PRDX2, E2F2, FBXO7,
H2BC21, GP9, HTRA2, ACSBG1, DCAF12, PARVB, ABCB10, AC104389.1, RGS10, GTPBP2, R3HDM4, ADIPOR1, PSTPIP2, AC004381.6, TRAK2, RHAG, PIP4K2A, SPTB, TRIM10, ENPP7P8, MLLT3, SLC25A37, FHDC1, CFAP210, SNAP23,
TMCC2, TUBB1, BLVRB, SAXO6, RP3-370M22.8, KCTD20, SMIM1, SLC22A16, H3-3A, DCLRE1B, GP1BA, H3C10, ITGB3BP, NPL, H2AC6, HJURP, LIMS1, PTGS1, TSPO2, MED12L, CMTM5, NEIL3, TADA2A, DNAJC9, SCFD2,
UROS, AC006116.22, TM6SF1, GP6, ARHGAP18, PRR29, VRK1, LGALS12, POC1B, HBZ, ALOX12, ARHGAP6, SWT1, CEP162, PIM1, AP000705.8, KIF15, DCUN1D1, ASS1P1, NARF, CTD-3214H19.16, SLC18A2, DDX11L2, BEND2, EFHC2,
RP11-142C4.5, BPGM, KCNH2, SHOC2, SVIP, PTCRA, H4C10P, PTP4A2P2, PDE6H, DDX11L1, VN1R110P, PF4, SH3BGRL, SLC38A5, NUSAP1, SPECC1, PRKCB, GP5, E2F6P4, NT5C3AP1, ACRBP, NT5C3A, ACCSL, ARMC3, RIPOR3,
ANKRD55, BANK1, CLK3P2, CENPE, LY6G6F, ITGA2B, ENKUR, MPIG6B, Z84721.4, MAX, H1-6, NCAPG, TRAPPC3L, H2BC9, NRGN, JAK2, CCDC18, OAZ1, TREML3P, TMEM40, CAVIN2, PPBPP2, RAP2B, OPA1, SRSF8,
SPX, BARD1, TNNC2, CEP20, BTRC, ATOSB, YWHAH, SOFU1, CCL5, USP15, RPA1, TFDP1, FAM81B, ZNF271P, GSTM5, DAPP1, CATSPER1, PIP4P2, PCP2, CEP135, CLCN3, RGS18, JARID2, TUBA8, KLHL6,
GP1BB, F13A1, CDC27, SELP, GPR55, AC093616.4, CPNE5, UCP2, GNG11, ANK1, ZNF438, TREML1, SRSF6, GNG8, DYTN, P2RY12, GUCY1B1, HBM, SMOX, TACC3, BPIFB3, MAP3K7CL, RP11-1180F24.1, ATL1, LAT
